# negative regulation of interleukin-18-mediated signaling pathway

Organism: Bos taurus
Source: Gene Ontology annotations
Aspect: biological process
Evidence codes: ISS sequence or structural similarity

Any process that stops, prevents or reduces the frequency, rate or extent of interleukin-18-mediated signaling pathway.

Genes annotated directly (1):
- CYLD (CYLD lysine 63 deubiquitinase): involved in, ISS

Identifier: GO:2000493
Synonyms: negative regulation of interleukin-18-mediated signalling pathway
Parent terms: is a negative regulation of cytokine-mediated signaling pathway; is a regulation of interleukin-18-mediated signaling pathway
Regulates: negatively regulates interleukin-18-mediated signaling pathway
